GO term: fatty acid synthase complex
Species: Macaca mulatta
Database: Gene Ontology annotations
Description: A multienzyme complex that catalyses the synthesis of fatty acids from acetyl CoA.
Identifier: GO:0005835
Synonyms: cytosolic FAS complex; cytosolic fatty acid synthase complex; cytosolic type I FAS complex; cytosolic type I fatty acid synthase complex; FAS complex; fatty acid synthetase complex
Parent terms: is a intracellular protein-containing complex; is a catalytic complex
Aspect: cellular component
Evidence codes: IEA electronic annotation

Genes annotated directly (1):
- FASN (fatty acid synthase): part of, IEA
